Organism: Homo sapiens
Source: DisGeNET, all sources
Class: Neoplastic Process

Score 0.3 or more (39):
TP53, ALK, BRAF, EGFR, IDH1, PTEN, CTNNB1, CDKN2A, MGMT, VEGFA, CCND1, CDK4, SOX2, IL2, SPP1, HRAS, YAP1, PON1, CYP2C9, PCNA, PTCH1, RELA, S100B, SOD2, TGM2,
SIRT1, DAPK1, ITGB2, SMO, TGFBR2, IQGAP1, IQGAP2, FJX1, EML4, DLL1, DTX2, AMOT, HES5, NRARP

Score 0.1 to 0.3 (20):
IDH2 PIK3CA APC H3-3A NRAS FLI1 POLE CD44 EGF ERBB2 MTOR PIK3CB PIK3CD PIK3CG PIK3R1 POLD1 PTPN11 SMARCB1 TNF PROM1

Score below 0.1, mostly text-mined (958):
ATM ABCB1 CXCR4 MIR21 AQP4 DMBT1 GFAP IL13 CXCL12 STAT3 TERT PDPN NES SMUG1 AKT1 BCL2 HIF1A TNC RAF1 NR2E1 ABCG2 BMI1 GSTT1 CD46 MET
MMP9 MYC NOTCH1 NTRK1 TFRC OLIG2 HPGDS BDNF CASP3 CDKN2B GSTM1 GSTP1 MSH6 IL6 MMP2 MYCN NF1 NF2 OSM PDCD1 PLAU SLC2A1 SST NRP1 TBC1D9
H3P10 ANXA2 CDKN1A CSF2 CXADR DSC3 FLT3LG IFNB1 IFNG KDR KNG1 KRAS MMP14 MSH2 NOTCH2 SERPINE1 PGR CCL2 TF TYMS TNFSF10 ZHX2 L3MBTL1 CD274 RTEL1
ACKR3 L3MBTL2 SLCO6A1 GSTK1 LOC110806263 AHR ALB ALOX5 APEX1 APOE ARR3 ATRX TSPO CA9 CASR CAV1 KLF6 ERCC1 ESRRB FGF2 FGFR1 FHIT FN1 FOLH1 GH1
GLI1 H3-3B HGF HSPA4 IGF1R IGF2 IGFBP2 ING1 LCN2 MDM2 ABCC1 MTHFR NAP1L1 NOS2 PAEP PMS2 PRKAR1A RAC1 REST SLC12A2 SPARC SPG7 LGR5 LGI1 GDF15
MELK NR1I3 OPTN TRIM13 PYCARD SLC12A9 PPP1R2C COL18A1 LINC01194 CXADRP1 HOTAIR NAT2 ACTB ACYP2 ADCYAP1R1 PARP1 JAG1 ALAD ANG ANGPT1 AQP9 STS AXL ADGRB1 BMP4
CA2 CALCR CASP9 CCND2 CD47 CDK2 VCAN CSPG4 CTSL CYP1A1 CYP2D6 DHCR24 DNMT3B DUSP2 E2F1 EPHB2 EPO EPOR ERBB4 ERCC2 ESR1 EZH2 EFEMP1 FLT1 FUS
SLC37A4 GJA1 GLS ICAM1 IGF1 IL1B IL4 CXCL8 IL13RA2 IDO1 INSR KIT L1CAM LAMC2 LIF LRP1 MAPT MDM4 MKI67 MLH1 MNAT1 MRC1 MSH3 MSI1 NFKBIA
NGF NPY P2RX1 P2RX3 P2RX4 P2RX5 P2RX7 P2RY1 P2RY2 PDGFRA ENPP1 PECAM1 SERPINI1 PKM PPARG PTGDS PTGS2 PTN RB1 S100A4 SAI1 SAT1 SCT SLC2A3 SNCA
SOAT1 SOX10 ADAM17 TEK TFAM TLR2 TPM3 TPMT PHLDA2 VIM XRCC1 XRCC3 TFPI2 AD5 SLC7A5 TAM AXIN1 TMEFF1 PSMG1 ADAM23 TNFRSF10B P2RX6 MVP ABCB6 CEBPZ
APC2 ZBTB18 HPSE DKK1 P2RX2 PLXND1 CBX5 CABYR FOXP3 TMED7 NT5C3A TTYH1 MIB1 LRRC4 LIN28A MTDH AZIN2 ZAR1 GADL1 TICAM2 MIR10B MIR137 MIR155 MIR34A MIR17HG
MIR326 C20orf181 H3C9P TMED7-TICAM2 P2RX5-TAX1BP3 ABCA2 ABCA4 ABO ACHE ADAM8 ADAM10 ADAR ADARB1 ADARB2 ADCYAP1 ADH1A ADM ADRA1A ADRA2B AFM APLNR AKT2 ALCAM ALDH1A3 ALOX15
AMBP ANCR APAF1 KLK3 FAS FASLG AQP1 AREG ARL4D ARG2 ARSA ASAH1 ASCL1 ATF4 ATR AVP ADGRB2 ADGRB3 BAX BCL2A1 BCL6 BRCA1 BRS3 BSG BST2
KLF9 BUB1B CA4 CA12 DDR1 CALR CAPZB CASP2 CASP8 CAT RUNX1 RUNX3 CCK CCNB1 CD2 CD80 CD34 CD38 CD40LG CD48 CD70 CD74 ADGRE5 CDC20 CDH1
CDH11 CDK5 CDK6 CDK9 CDKN1B CECR CHEK1 CHGA CLU CLIC1 CNTF COL11A2 MAP3K8 CPOX CRYAB CSNK1D CSNK2A2 CST6 CSTA CTLA4 CTSB CUX1 CYP1B1 CYP2A7 CYP2E1
CYP17A1 CYP19A1 DAG1 DBI DCC DCN DCR DCX DDX3X DES CFD NQO1 DIAPH2 DIO2 DMD ATN1 EDNRA EDNRB EGR1 EIF4E EMD EMP1 ENO2 EPAS1 EPHB1
EPHX1 ERBB3 ERCC5 ETS1 ETV5 F3 FABP3 PTK2B FASN FDPS FECH FEN1 FGF5 FGF9 FGF13 FHL2 FOXO1 FLNB FLT3 FXN FRZB FUT4 G6PD GAPDH GDNF
GFPT1 GFRA1 GHSR GLB1 GLG1 GLI2 GLI3 GLUL GNA12 GNS LPAR4 GPR34 GPR42 HBA1 HBA2 HBD HFE HLA-A HLA-C HLA-G HMGB1 HMGA1 HNRNPA2B1 TLX1 HRG
HSPA1A HSPA1B HSPA5 HSPB1 HSPB2 HSP90AA1 HSPD1 HTC2 IAPP ID4 IDUA IFI27 IFNA2 IGF2R CCN1 RBPJ IL2RG IL6ST IL10 IL10RA IL12A IL12B IL18 IMPDH2 INHA
IRF7 ITGA5 ITGAE ITGAM ITGAV ITGB3 ITGB8 JAK2 ANOS1 KCNA10 KIF11 KRT5 LAMA4 LAMB1 LAMB2 LAMC1 LAMP1 RPSA LBR LDHA LEP LGALS3 LIG4 LMNA LPA
SMAD3 MAOA MAS1 MATK MATN1 MBP MCAM MCL1 MCM3 MDK CD99 MIF MAP3K10 KMT2A MPST MTR MXI1 MYB MYL2 NCAM1 SEPTIN2 NELL1 NFE2L2 GNE NMT1
NOS1 NPC1 NPM1 NT5E NTF3 NTRK2 NTRK3 OGN OMG OPCML OTC P4HA1 P4HB PA2G4 PEBP1 PAK1 PAM PAX5 PCBD1 PCYT1A PDE4A PDGFB PDGFRB PDK1 PDPK1
SERPINF1 PGK1 ABCB4 PLG PLXNA2 PML POLB POU5F1 PPARD PPIA PPP2R2C PRKCA PRKDC PRKG2 MAPK1 MAPK8 MAPK9 MAPK10 MAP2K1 MAP2K7 PROP1 PROX1 KLK6 PSEN1 PSMD9
PSMD10 PTBP1 PTPRA PVR NECTIN1 RAB3A RAC2 RAC3 RALGDS RASA1 RBBP4 RBBP7 RBP3 REN RET RHO RNASE3 ROS1 RPL17 RPL35A RPS15A ACSM3 SATB1 ATXN1 CCL3
CCL14 SDCBP SEL1L SELL SEMA3F SHH PMEL SIM2 SKIL SLC5A5 SLC6A2 SLC6A8 SLC7A1 SLCO1A2 SNAI2 SMN1 SMN2 SMS SOD3 SOX4 SOX5 SOX9 SP100 SPOCK1 SRC
SSTR4 SSX4 STAT1 STAT5A STAT5B SULT1E1 AURKA STK11 SULT1A1 ABCC8 SUV39H1 SYT1 TAT TCF4 TCF7L2 ZEB1 TCF12 TRBV20OR9-2 TDO2 TEAD4 TERF1 TFPI TGFA TGFB1 TIMP1
TIMP2 NKX2-1 TK1 TLR4 TM7SF2 CLDN5 TOP1 TP73 TSC2 TTF1 TXN TYR TYRP1 SUMO1 VDR VIP WAS WNT5A WNT2B WT1 XRCC4 ZIC1 CNBP ZBTB35 ZNF207
DNALI1 PAX8 ARHGEF5 PSCA MLLT10 ADAM12 RASSF7 YEATS4 HMGA2 USP11 TRRAP H3C1 H3C4 H3C3 H3C6 H3C11 H3C8 H3C12 H3C10 H3C2 ENC1 USO1 TNKS EIF3A PEA15
B3GALNT1 ABCC3 URI1 TNFSF14 CD164 TNFRSF6B FADD DLK1 TSC22D1 APLN CACNA1I TIMELESS H3C7 HSPB3 SOCS3 SLC6A5 PCSK7 LPAR2 OSMR MTA2 CRLF1 CACNA2D2 SOCS6 TRIP10 SLIT2
NHERF1 NMT2 NTN1 GSTO1 ONECUT2 MAGED1 GOSR1 CYTIP SH3PXD2A EIF5B FAM131B RB1CC1 SPATA2 LRIG2 SV2A DNM1L TSPAN1 LRPPRC BCAP31 TRIM28 LHFPL2 NET1 CCNO AKR1A1 TUBB3
PRG3 NDRG1 PIAS3 VAV3 GPNMB NXF1 CRTAP KAT5 ZNRD2 SPTLC1 MRPL28 POMT1 MXD4 TRIM3 IGF2BP1 CAMKK2 CXCR6 DCTN6 CYSLTR1 SEPTIN9 FGL2 PPARGC1A MMP24 LYVE1 SUB1
IMMT IL24 ADAMTS13 ADAMTS8 PTPRT TBC1D8 IL1RAPL1 RASSF1 WIF1 CHEK2 PDCD10 SBNO2 EPB41L3 MAPK8IP3 SULF1 SYNM TRAM1 MACF1 SUZ12 SEC14L2 CASP14 PATZ1 CORO1C HSPBP1 SLC7A11
QPCT TPSG1 PRDX5 PART1 ZNF521 PHGDH GNL3 HAVCR1 LAT TMEM97 DNAJC15 NXT1 RMC1 NOP53 BICRA ERVW-1 ADGRE2 EHD3 NOX4 DELEC1 TRAT1 TMED5 GAL ING4 EGFL7
LEF1 HSPA14 NIN SPMAP2 TNFRSF12A DCDC2 RTRAF IFT25 SUFU TLR9 NLGN3 KRT20 L1TD1 BCAS3 BCOR PID1 PRPF38B MSTO1 SMG8 SBNO1 P3H2 ADI1 FBXW7 MEG3 DEPDC1
AP5M1 SULF2 BCCIP CHPT1 CD248 RTN4 DANCR AICDA SLC12A5 KIAA1549 MARK4 SUGP1 NGB RXFP1 ERVK-6 MMP25 GORASP1 NT5DC2 PINK1 RTN4R MARCKSL1 WNK1 WNK2 FSD1 TMEM43
ZNF329 L2HGDH DHDDS WLS PDGFD WNT10A CD276 TSGA10 SPRY4 PITPNM3 MXD3 ARHGAP24 PLVAP SESN2 FSD1L DTNBP1 PCBD2 BRMS1L NKX6-2 PHF5A GFM1 PYGO2 CYGB OLIG1 PLK5
UHMK1 ZNF513 RSS SIRPA MGAT5B GPHA2 HTRA4 ALKBH3 IL27 EBF3 BTBD8 NANOS1 CXorf66 GEN1 LIN28B C1QTNF8 LIAT1 MIR106A MIR106B MIR107 MIR10A MIR125A MIR129-2 MIR132 MIR134
MIR144 MIR145 MIR146A MIR149 MIR191 MIR203A MIR205 MIR25 MIR296 EIF2AK4 LOC441204 XRCC6P5 MIR338 MIR367 MIR520G MIR504 POU5F1P3 POU5F1P4 PRB2 MIR92B CCR2 MIR671 ESRG RAB6C-AS1 CD24
RPL17-C18orf32 COMMD3-BMI1 ERVK-20 CERNA3 MNS16A H3P9 H3P23 H3P24

Disease: Brain Neoplasms
UMLS: C0006118
